microRNA set: regulation of dopamine receptor signaling pathway
Species: Homo sapiens
Database: miEAA, miRPathDB GO Biological process mature

microRNAs (1):
- hsa-miR-96-5p
